Organism: Homo sapiens
Source: Enrichr library Rummagene signatures
Set type: gene sets mined from supplementary tables of open-access papers
Resource: https://rummagene.com/

Labelled up (13):
- CRYAB (crystallin alpha B)
- FASN (fatty acid synthase)
- FTH1 (ferritin heavy chain 1)
- GSTP1 (glutathione S-transferase pi 1)
- HNRNPA3 (heterogeneous nuclear ribonucleoprotein A3)
- HSPA4L (heat shock protein family A (Hsp70) member 4 like)
- HSPA8 (heat shock protein family A (Hsp70) member 8)
- ISYNA1 (inositol-3-phosphate synthase 1)
- LGALS4 (galectin 4)
- NEFH (neurofilament heavy chain)
- PAPSS1 (3'-phosphoadenosine 5'-phosphosulfate synthase 1)
- SLMAP (sarcolemma associated protein)
- SVEP1 (sushi, von Willebrand factor type A, EGF and pentraxin domain containing 1)

Gene list: PMC4131143-18 2014 1558 MOESM5 ESM.xlsx-5a YAHS Vs YA up-Unnamed 7
Study: PMC4131143
